Organism: Homo sapiens
Source: KEA3, Cheng.KSIN library
Content: kinase-substrate interactions compiled by Cheng and colleagues

Substrates (13):
CREB1 CSRP3 GRHL1 H3-3A HCLS1 LIG1 MLX NOC2L RBM17 SFMBT1 TERF2IP UHMK1 XPA

Kinase: DYRK3 (dual specificity tyrosine phosphorylation regulated kinase 3)
